Organism: Homo sapiens
Source: Gene Ontology annotations
Aspect: biological process
Evidence codes: IDA direct assay; NAS non-traceable author statement

Genes annotated directly (3):
- LGI1 (leucine rich glioma inactivated 1): involved in, NAS PMID:30965109
- KCNQ1: involved in, IDA PMID:9305853
- ADAM23 (ADAM metallopeptidase domain 23): involved in, NAS PMID:30965109

Complexes and other annotated entities (1):
- ADAM23 (ADAM metallopeptidase domain 23): involved in, NAS PMID:30965109

Further genes annotated to more specific terms (5):
ANK3, KCNE2, KCNE1, KCNRG, KCNE3

GO term: negative regulation of voltage-gated potassium channel activity
Any process that stops, prevents or reduces the frequency, rate or extent of voltage-gated potassium channel activity.
Identifier: GO:1903817
Synonyms: down regulation of voltage gated potassium channel activity; down regulation of voltage-dependent potassium channel activity; down regulation of voltage-gated potassium channel activity; down regulation of voltage-gated potassium ion channel activity; down regulation of voltage-sensitive potassium channel; down-regulation of voltage gated potassium channel activity
Parent terms: is a negative regulation of potassium ion transmembrane transporter activity
Child terms with annotated genes: negative regulation of delayed rectifier potassium channel activity (6)
